Structure: connective tissue
Species: Mus musculus
Database: Alliance of Genome Resources curated wild-type expression
Identifier: EMAPA:35251
Parent terms: is a tissue; part of embryo
Child terms with annotated genes: cartilage (1485); adipose tissue (1417); hand connective tissue (6); ligament (48); mammary gland connective tissue (12); perichondrium (143); tendon (60); respiratory system connective tissue (182); lamina propria (50); trunk connective tissue (9); limb connective tissue (8); synovium (5); reticular tissue (3); perineurium (1)
Aspect: anatomical structure
Further genes annotated only to more specific terms: 2532

Genes expressed here (82):
- Abi3bp (ABI family member 3 binding protein): (TS27, immunohistochemistry) PMID:18757743
- Acin1 (apoptotic chromatin condensation inducer 1): (TS21, RT-PCR) PMID:32629174; (TS21, western) PMID:32629174
- Adamts10 (ADAM metallopeptidase with thrombospondin type 1 motif 10): (TS25, RNA in situ) PMID:15355968; (TS23, RNA in situ) PMID:15355968
- Adamts4 (ADAM metallopeptidase with thrombospondin type 1 motif 4): (TS28, knock-in reporter)
- Adcy7 (adenylate cyclase 7): (TS28, knock-in reporter)
- Agtr2 (angiotensin II receptor, type 2): (TS22, RNA in situ) PMID:7731139
- Als2 (alsin Rho guanine nucleotide exchange factor): (TS22, knock-in reporter) PMID:15686953
- Amelx (amelogenin, X-linked): (TS21, immunohistochemistry) PMID:19097165
- Axl (AXL receptor tyrosine kinase): (TS28, knock-in reporter)
- Capn2 (calpain 2): (TS22, immunohistochemistry) PMID:18415939
- Ccn2 (cellular communication network factor 2): (TS20, RNA in situ) PMID:12712324; (TS22, RNA in situ) PMID:12712324; 3 more
- Cdon (cell adhesion associated, oncogene regulated): (TS22, RNA in situ) PMID:32319178
- Cebpa (CCAAT/enhancer binding protein alpha): (TS22, RT-PCR) PMID:26243869; (TS21, RNA in situ) PMID:31693883; 1 more
- Cebpb (CCAAT/enhancer binding protein beta): (TS22, RT-PCR) PMID:26243869
- Chrdl1 (chordin-like 1): (TS28, RNA in situ) PMID:11401399
- Cidec (cell death-inducing DFFA-like effector c): (TS21, western) PMID:26367078
- Clec3b (C-type lectin domain family 3, member b): (TS27, immunohistochemistry) PMID:9705231
- Col2a1 (collagen, type II, alpha 1): (TS24, immunohistochemistry) PMID:29929043
- Col5a1 (collagen, type V, alpha 1): (TS24, RNA in situ) PMID:17024418
- Col5a2 (collagen, type V, alpha 2): (TS24, RNA in situ) PMID:1297453
- Cracd (capping protein inhibiting regulator of actin): (TS27, RNA in situ) PMID:31234534
- Egfr (epidermal growth factor receptor): (TS21, RNA in situ) PMID:17960183
- Emg1 (EMG1 N1-specific pseudouridine methyltransferase): (TS21, RNA in situ) PMID:20858271
- Erbb2 (erb-b2 receptor tyrosine kinase 2): (TS22, immunohistochemistry) PMID:17960183; (TS21, immunohistochemistry) PMID:17960183
- Erbb4 (erb-b2 receptor tyrosine kinase 4): (TS22, immunohistochemistry) PMID:17960183
- Ern1 (endoplasmic reticulum to nucleus signalling 1): (TS21, RT-PCR) PMID:32629174
- Fabp4 (fatty acid binding protein 4, adipocyte): (TS21, RNA in situ) PMID:31693883
- Fbn1 (fibrillin 1): (TS21, RNA in situ) PMID:7829516; (TS24, RNA in situ) PMID:7829516; 1 more
- Fbn2 (fibrillin 2): (TS21, RNA in situ) PMID:7744963; (TS24, RNA in situ) PMID:7744963
- Fmod (fibromodulin): (TS22, RNA in situ) PMID:34150754
- Fmr1 (fragile X messenger ribonucleoprotein 1): (TS21, RT-PCR) PMID:27535496
- Foxp1 (forkhead box P1): (TS23, RNA in situ) PMID:26969076; (TS21, RNA in situ) PMID:26969076; 1 more
- Gdf5 (growth differentiation factor 5): (TS22, RNA in situ) PMID:14613311
- Gdf6 (growth differentiation factor 6): (TS22, RNA in situ) PMID:12915490
- Gja1 (gap junction protein, alpha 1): (TS23, RNA in situ) PMID:14613311
- Hspg2 (perlecan (heparan sulfate proteoglycan 2)): (TS25, RNA in situ) PMID:9337134
- Htra1 (HtrA serine peptidase 1): (TS20, RNA in situ) PMID:14973287; (TS21, RNA in situ) PMID:14973287; 1 more
- Insr (insulin receptor): (TS21, RT-PCR) PMID:32629174
- Kera (keratocan): (TS23, RNA in situ) PMID:34150754
- Lmna (lamin A): (TS28, immunohistochemistry) PMID:2680424; (TS27, immunohistochemistry) PMID:2680424
- Loxl3 (lysyl oxidase-like 3): (TS22, immunohistochemistry) PMID:26307084
- Lpin1 (lipin 1): (TS21, RT-PCR) PMID:27535496
- Ltbp2 (latent transforming growth factor beta binding protein 2): (TS23, immunohistochemistry) PMID:19361779
- Map4k4 (mitogen-activated protein kinase kinase kinase kinase 4): (TS21, RT-PCR) PMID:32629174
- Mfap2 (microfibrillar-associated protein 2): (TS21, RNA in situ) PMID:8262979; (TS24, RNA in situ) PMID:8262979
- Mgp (matrix Gla protein): (TS20, RNA in situ) PMID:7754814
- Mir125b-1 (microRNA 125b-1): (TS22, RNA in situ) PMID:21643937
- Mir125b-2 (microRNA 125b-2): (TS22, RNA in situ) PMID:21643937
- Mir199a-1 (microRNA 199a-1): (TS22, RNA in situ) PMID:21643937
- Mir199a-2 (microRNA 199a-2): (TS22, RNA in situ) PMID:21643937
- Mki67 (antigen identified by monoclonal antibody Ki 67): (TS22, RT-PCR) PMID:26243869
- Nbas (neuroblastoma amplified sequence): (TS24, immunohistochemistry) PMID:29929043
- Nova1 (NOVA alternative splicing regulator 1): (TS21, RT-PCR) PMID:27535496
- Nrg3 (neuregulin 3): (TS21, immunohistochemistry) PMID:17960183; (TS22, immunohistochemistry) PMID:17960183
- Nrg4 (neuregulin 4): (TS22, immunohistochemistry) PMID:17960183; (TS21, immunohistochemistry) PMID:17960183
- Pdgfra (platelet derived growth factor receptor, alpha polypeptide): (TS26, knock-in reporter) PMID:12748302
- Plin1 (perilipin 1): (TS22, RT-PCR) PMID:26243869
- Plpp3 (phospholipid phosphatase 3): (TS21, knock-in reporter) PMID:19123136
- Pparg (peroxisome proliferator activated receptor gamma): (TS20, RNA in situ) PMID:31693883; (TS22, RT-PCR) PMID:26243869
- Prkaa1 (protein kinase, AMP-activated, alpha 1 catalytic subunit): (TS21, western) PMID:26367078
- Prkaa2 (protein kinase, AMP-activated, alpha 2 catalytic subunit): (TS21, western) PMID:26367078
- Prkd3 (protein kinase D3): (TS22, immunohistochemistry) PMID:18439271
- Prnp (prion protein): (TS26, immunohistochemistry) PMID:21083616
- Pthlh (parathyroid hormone-like peptide): (TS28, knock-in reporter) PMID:16355280
- Ptpn13 (protein tyrosine phosphatase, non-receptor type 13): (TS22, RNA in situ) PMID:8749712
- Rbm4 (RNA binding motif protein 4): (TS21, western) PMID:27535496
- Scx (scleraxis scleraxis bHLH transcription factor): (TS22, RNA in situ) PMID:26969076; (TS22, RNA in situ) PMID:30225906; 3 more
- Sdcbp (syndecan binding protein): (TS24, immunohistochemistry) PMID:23180153; (TS26, immunohistochemistry) PMID:23180153; 1 more
- Skil (SKI-like proto-oncogene): (TS21, RNA in situ) PMID:8834472
- Sod1 (superoxide dismutase 1, soluble): (TS26, immunohistochemistry) PMID:18716442
- Sostdc1 (sclerostin domain containing 1): (TS27, knock-in reporter) PMID:23994639; (TS28, knock-in reporter) PMID:23994639
- Sox9 (SRY (sex determining region Y)-box 9): (TS20, RNA in situ) PMID:8787755
- Sparcl1 (SPARC-like 1): (TS20, RNA in situ) PMID:9199668
- Srsf6 (serine and arginine-rich splicing factor 6): (TS21, RT-PCR) PMID:27535496; (TS21, western) PMID:27535496
- Ssc5d (scavenger receptor cysteine rich family, 5 domains): (TS22, RNA in situ) PMID:34150754
- Tead4 (TEA domain family member 4): (TS28, RT-PCR) PMID:17913785
- Tgfbi (transforming growth factor, beta induced): (TS24, RNA in situ) PMID:10913330; (TS23, RNA in situ) PMID:10913330; 1 more
- Tnc (tenascin C): (TS27, immunohistochemistry) PMID:2451586
- Tnmd (tenomodulin): (TS24, immunohistochemistry) PMID:29929043
- Ucp1 (uncoupling protein 1 (mitochondrial, proton carrier)): (TS21, RT-PCR) PMID:32629174
- Usp48 (ubiquitin specific peptidase 48): (TS26, immunohistochemistry) PMID:25575566
- Zfp185 (zinc finger protein 185): (TS22, RNA in situ) PMID:9268636; (TS26, RNA in situ) PMID:9268636
